Set: WDHD1
Species: Homo sapiens
Database: Harmonizome dataset Pathway Commons Protein-Protein Interactions
Description: WD repeat and HMG-box DNA binding protein 1. The protein encoded by this gene contains multiple N-terminal WD40 domains and a C-terminal high mobility group (HMG) box. WD40 domains are found in a variety of eukaryotic proteins and may function as adaptor/regulatory modules in signal transduction, pre-mRNA processing and cytoskeleton assembly. HMG boxes are found in many eukaryotic proteins involved in chromatin assembly, transcription and replication. Alternative splicing results in two transcript variants encoding different isoforms. [provided by RefSeq, Jul 2008] (NCBI Entrez Gene Database, 11169)
Link: http://www.ncbi.nlm.nih.gov/gene/11169
Set type: interacting protein
Association: protein-protein associations from low-throughput or high-throughput protein-protein interaction data
Measurement: association by data aggregation

Genes (66):
ASAP1, BAG6, BMI1, BRCC3, CBX4, CCDC158, CD2AP, CENPF, CHD7, CSNK2A1, CSNK2A2, CSNK2B, ECT2, ERCC6, FER, H1-1, H3C15, HNRNPR, KAT2A, KHDRBS2, MAP4, MKI67, MOV10, NCOA2, NRF1,
PAXIP1, PCGF2, PCGF6, PHC1, PHC2, PHC3, PLAUR, PLBD2, POLR2A, RABEP2, RING1, RNF17, RNF2, RPA1, RPA2, RPA3, RUVBL2, SAXO6, SELENBP1, SFN, SLC25A5, SMC3, SMG1, SNRNP200, SRC,
STAMBPL1, SUMO2, TRAP1, TXNDC9, UBC, UBD, WASHC4, YWHAB, YWHAE, YWHAG, YWHAH, YWHAQ, YWHAZ, YY1, ZMYM3, ZNF546
